# Hepatitis C virus subtype 1a p7 protein

Organism: Homo sapiens
Source: Enrichr library Virus-Host PPI P-HIPSTer 2020
Set type: human proteins that interact, or are predicted to interact, with a virus or viral protein
Resource: http://phipster.org/

Genes (17):
- APP (amyloid beta precursor protein)
- BAG3 (BAG cochaperone 3)
- CTNNB1 (catenin beta 1)
- CUL3 (cullin 3)
- EP300 (EP300 lysine acetyltransferase)
- ESR1 (estrogen receptor 1)
- EZR (ezrin)
- HSPA4 (heat shock protein family A (Hsp70) member 4)
- HSPA8 (heat shock protein family A (Hsp70) member 8)
- MSN (moesin)
- STAT1 (signal transducer and activator of transcription 1)
- STAT3 (signal transducer and activator of transcription 3)
- TRIM28 (tripartite motif containing 28)
- VARS1 (valyl-tRNA synthetase 1)
- YWHAE (tyrosine 3-monooxygenase/tryptophan 5-monooxygenase activation protein epsilon)
- YWHAQ (tyrosine 3-monooxygenase/tryptophan 5-monooxygenase activation protein theta)
- YWHAZ (tyrosine 3-monooxygenase/tryptophan 5-monooxygenase activation protein zeta)
